SPDEF (SAM pointed domain containing ETS transcription factor)
Homo sapiens, ChEA3 tissue library, prostate

Content: genes co-expressed with the factor in samples of this tissue

Co-expressed genes (300):
LRRC26 CANT1 PTPRN2 NPDC1 CHRNA2 TECPR1 TRPM4 SLC45A3 CORO1B HID1 SLC25A42 NHERF2 TMEM268 GLB1L2 TMPRSS2 SYT7 PNKD GRK2 CLDN3 TMEM121B TOM1L2 PNPLA7 LRIG1 RABEP2 SPTBN2
CERS4 SYVN1 FBXL8 CRACR2B SGSM3 NKX3-1 BCAM GTF3C1 ERGIC1 NECAB3 PICK1 HSF4 GALNT17 GHDC PDIA5 SUN2 HMG20B KLK2 CABIN1 AGFG2 SLC13A3 HPN VIPR1 CYBC1 CAMSAP3
ANO7 GREB1 HMGXB3 LFNG SHROOM2 KDM4B SEC16A CACNG4 NAPA FAM174B CHRM1 KLK3 PLXNB2 PSD4 C9orf152 RP11-5A19.5 RGL2 AZGP1 TUBGCP6 PHF8 CTDSP1 SGSH PPP6R2 AC005077.14 C2orf72
EPHX2 LRP3 SIDT2 GRHL2 SLC44A4 PASK SIPA1L3 SLC7A8 NISCH GJB1 IQSEC1 ACSS1 TOB2 TSC22D4 PLA2G4F DOP1B ENTPD6 OSBPL5 MESP1 CAMKK2 RUSF1 SLC22A23 PKD1P1 IDUA RAB3D
TSC22D3 CUX2 MAU2 LTBP4 SPATA13 NUCB1 ARHGAP1 PIP5K1C TTC38 PDZRN3 RP11-152F13.13 TNS2 SLC2A10 NAAA CCDC154 ESRP2 PPIL2 MZF1 BAIAP2 SASH1 EMILIN1 MYO15B PLXNB3 PGAP3 ITPKB
TXNDC11 IL17RC DTX2P1 VPS37C PRR12 SOD3 GGT1 PMEPA1 SHC2 ADGRA2 FOXP4 TMEM175 PROB1 TBC1D16 KLK4 PHLDB3 PKD1 TMEM184A ZDHHC8BP SLC26A1 SPTBN4 PTOV1 GOLGA2P7 AP000344.4 PABPC1L2B
TBC1D17 D2HGDH ACOX3 ZNF862 ZBTB16 SNRNP70 NECTIN2 TMEM198B ALOX15B PER1 MTCL2 USP20 MLPH CBX7 SGSM2 KCNH6 RP11-958N24.1 AXIN2 AKAP1 PLPP1 TNRC18 ZNF444 REPS2 ACTL10 NCAPD3
POLR3E C1orf116 VMAC PAOX COBL SLC12A9 CDC42EP5 RP11-700F16.2 ADCY6 PDE9A PI4KA RBMXL3 ZC3H7B PLA2G6 PTPRS TOM1 PGAP6 CREB3L4 ZACN MLLT6 AL589743.1 RP11-274B21.3 RP11-192H23.4 SLC16A8 TSPOAP1
ARHGAP6 SPHK2 UPF1 ZNF783 GRID2IP ERBB2 GIGYF1 LRCH4 ABAT CICP14 BBS5 TMEM79 ELAPOR1 KMT2B TSC2 ZFHX3 SETD1B DIP2A PEX6 ANPEP KATNIP ZMIZ1 BICRA SHROOM3 TNK2
SLC2A12 SORD SLC23A1 JPH2 NDRG1 AP1B1 CACNA1H TRRAP NUMA1 LMF1 CPE EPHB6 PIGQ ST6GAL1 WNK2 CCDC57 HECTD4 EXD3 SHANK2 TBX3 PLIN4 SLC22A17 SIN3B FBXW4 ZNF827
MTMR3 WNK4 TRPM8 GNMT BHLHA15 PPM1H ZNF76 SYTL1 AMDHD1 GUCD1 ACTG2 CSAD ACAD8 ZZEF1 SDK2 MAN2B2 TPSB2 ZHX2 GAK KMT2D RREB1 MYBPC1 VWA1 LENG8 CYB561
FKBP5 RP13-608F4.5 TSPAN9 SYNGR2 AZGP1P1 SEMA4G HOXB13 VPS26B ABCC1 TMC4 NFIC ATF6B MGRN1 PLXNB1 AKT2 CNOT12 CPLX1 EXOC7 EBF4 GLIPR2 FASN PTP4A3 TSNARE1 GORASP1 FZD1
